# abnormal form of the vertebral bodies

Organism: Homo sapiens
Source: Harmonizome dataset HPO Gene-Disease Associations
Set type: phenotype
Association: gene-phenotype associations by mapping disease genes to disease phenotypes
Measurement: association by data aggregation

Abnormal morphology of vertebral body. (Human Phenotype Ontology, HP_0003312)

Genes (181):
ABCC9, ACAN, ACP5, ACVR1, ADA, ADAMTSL2, AGA, AIP, AKT1, ALPL, ANKRD11, ARSB, ATP7A, ATRX, B3GALT6, B3GLCT, BAZ1B, BMP1, CANT1, CBS, CCDC8, CCN6, CHD7, CHN1, CHRNG,
CHST3, CLCN7, CLIP2, COG1, COL10A1, COL11A1, COL11A2, COL1A1, COL1A2, COL2A1, COL9A1, COL9A2, COL9A3, COMP, CUL7, DDR2, DHCR7, DLL3, DYM, DYNC2H1, DYNC2I1, DYNC2I2, EBP, EIF2AK3, ELN,
ERF, FAM111A, FBN1, FGFR1, FGFR2, FGFR3, FKBP10, FLII, FLNA, FLNB, FNBP4, FOXF1, FUCA1, FUZ, GALNS, GJA1, GLB1, GLE1, GLI3, GNPAT, GNPTAB, GNPTG, GNS, GORAB, GPC3,
GPC4, GPX4, GTF2I, GTF2IRD1, GUSB, HDAC6, HES7, HGSNAT, HHAT, HSPG2, IDH1, IDH2, IDUA, IFITM5, IFT80, IHH, IKBKG, INPPL1, JAG1, KCNJ8, KDM6A, KIF22, KMT2D, LBR, LETM1,
LFNG, LIMK1, LRP5, MAN2B1, MATN3, MBTPS2, MESP2, MMP13, MPL, NAGLU, NELFA, NEU1, NOTCH2, NPR2, NSD2, OBSL1, OCRL, ORC1, P3H1, PAPSS2, PCYT1A, PDE4D, PEX7, PIEZO2, PLOD2,
PLOD3, POR, PRKAR1A, PTCH1, PTCH2, PTEN, PTH1R, PUF60, PYCR1, RAB33B, RAD21, RAI1, RFC2, RMRP, RNU4ATAC, ROR2, RPS19, RPS6KA3, RUNX2, SBDS, SC5D, SEC23A, SEMA3E, SERPINF1, SERPINH1,
SGSH, SH3PXD2B, SKI, SLC26A2, SLC29A3, SLC35D1, SLC39A13, SMAD4, SMARCAL1, SMOC1, SOST, SOX2, SUFU, SUMF1, TBL2, TBX15, TBX6, TBXAS1, TCIRG1, TMCO1, TRAPPC2, TRPV4, TWIST1, VANGL1, VANGL2,
VDR, WASHC5, WDR35, WNT1, WNT7A, ZBTB20

Link: http://compbio.charite.de/hpoweb/showterm?id=HP:0003312
